Organism: Rattus norvegicus
Source: Rat Genome Database disease ontology annotations
Evidence codes: ISO sequence orthology

Genes annotated directly (2):
- Hadh (hydroxyacyl-CoA dehydrogenase): ISO from CTD; ISO from OMIM; ISO from ClinVar PMID:11489939; 1 more
- Insr (insulin receptor): ISO from ClinVar PMID:15161766; ISO from ClinVar PMID:23705494

Disease: familial hyperinsulinemic hypoglycemia 4
A hyperinsulinemic hypoglycemia characterized by autosomal recessive inheritance of hyperinsulinemic hypoglycemia with seizures that has material basis in mutation in the HADH gene on chromosome 4q25.
Identifier: DOID:0070215
Synonyms: HHF4; hyperinsulinemic hypoglycemia due to short chain 3-hydroxylacyl-CoA dehydrogenase deficiency; hyperinsulinism due to glutamodehydrogenase deficiency; hyperinsulinism due to SCHAD deficiency; hyperinsulinism due to short chain 3-hydroxylacyl-CoA dehydrogenase deficiency
Parent terms: is a autosomal recessive disease; is a hyperinsulinemic hypoglycemia
